Organism: Homo sapiens
Source: singleCellBase
Tissue: Kidney

Markers, PMID 30093597 (2):
CA9, COXFA4L2

Markers, PMID 32586940 (1):
- CA9 (carbonic anhydrase 9)

Cell type: Clear cell renal cell carcinoma, Kidney
Papers: Single-cell transcriptomes from Human kidneys reveal the cellular identity of renal tumors | Macrophage HIF-1alpha is an independent prognostic indicator in kidney cancer
